GO term: negative regulation of L-glutamine biosynthetic process
Species: Rattus norvegicus
Database: Gene Ontology annotations
Description: Any process that stops, prevents or reduces the frequency, rate or extent of L-glutamine biosynthesis.
Identifier: GO:0062133
Parent terms: is a negative regulation of small molecule metabolic process; is a regulation of L-glutamine biosynthetic process; is a negative regulation of amino acid biosynthetic process
Regulates: negatively regulates L-glutamine biosynthetic process
Aspect: biological process
Evidence codes: IEA electronic annotation; ISO sequence orthology; ISS sequence or structural similarity

Genes annotated directly (2):
- Atcay (ATCAY kinesin light chain interacting caytaxin): involved in, ISS; IEA; ISO
- Gls (glutaminase): involved in, ISO
